# 11914277

Organism: Homo sapiens
Source: miEAA, miRBase Pubmed precursor

microRNAs (31):
- hsa-mir-101-1
- hsa-mir-95
- hsa-mir-24-2
- hsa-mir-16-2
- hsa-mir-18a
- hsa-mir-29b-2
- hsa-mir-29b-1
- hsa-mir-103a-1
- hsa-mir-107
- hsa-mir-99a
- hsa-mir-106a
- hsa-mir-105-2
- hsa-mir-23a
- hsa-mir-30a
- hsa-mir-21
- hsa-mir-96
- hsa-mir-19b-1
- hsa-mir-101-2
- hsa-mir-16-1
- hsa-mir-93
- hsa-mir-98
- hsa-mir-19b-2
- hsa-mir-27a
- hsa-mir-100
- hsa-mir-105-1
- hsa-mir-19a
- hsa-mir-103a-2
- hsa-mir-92a-2
- hsa-mir-24-1
- hsa-mir-92a-1
- hsa-mir-17
